# protein localization to bicellular tight junction (GO:1902396)

Organism: Rattus norvegicus
Source: miEAA, GO Annotations indirect mature

microRNAs (1):
rno-miR-378a-3p
